Organism: Homo sapiens
Source: miEAA, GO Annotations indirect mature

microRNAs (50):
- hsa-miR-34a-5p
- hsa-miR-19b-1-5p
- hsa-miR-484
- hsa-miR-32-5p
- hsa-miR-149-5p
- hsa-miR-181a-2-3p
- hsa-miR-610
- hsa-miR-7151-3p
- hsa-miR-222-3p
- hsa-miR-98-5p
- hsa-miR-3613-5p
- hsa-miR-6873-3p
- hsa-miR-6807-5p
- hsa-miR-18a-3p
- hsa-miR-4777-3p
- hsa-miR-6817-3p
- hsa-miR-615-3p
- hsa-miR-324-5p
- hsa-miR-627-3p
- hsa-miR-4781-3p
- hsa-miR-18b-3p
- hsa-miR-4261
- hsa-miR-6809-3p
- hsa-miR-6504-3p
- hsa-miR-551b-5p
- hsa-miR-497-3p
- hsa-miR-4768-5p
- hsa-miR-155-5p
- hsa-miR-875-5p
- hsa-miR-19a-5p
- hsa-miR-335-5p
- hsa-miR-92b-3p
- hsa-miR-320a-3p
- hsa-miR-7110-3p
- hsa-miR-874-3p
- hsa-miR-3157-3p
- hsa-miR-5003-3p
- hsa-miR-6833-3p
- hsa-miR-3978
- hsa-miR-375-3p
- hsa-miR-4328
- hsa-miR-124-3p
- hsa-miR-6845-3p
- hsa-miR-34b-3p
- hsa-miR-186-5p
- hsa-miR-92a-3p
- hsa-miR-34c-5p
- hsa-miR-19b-2-5p
- hsa-miR-221-3p
- hsa-miR-4438

microRNA set: glycosylation (GO:0070085)
